# GAK human kinase ARCHS4 coexpression

Organism: Homo sapiens
Source: Enrichr library ARCHS4 Kinases Coexp
Set type: genes whose expression correlates most with the named gene across public RNA-seq samples
Resource: http://amp.pharm.mssm.edu/archs4

Genes (299):
FBRSL1, TBC1D2B, WASH5P, DCAF15, RNF44, NDOR1, KCNQ1, KMT2B, MVP, STRN4, SRCAP, PREX1, HDAC7, ZBTB7B, NEURL4, CTDSP1, DENND4B, TAOK2, ARHGAP4, CRTC2, KMT2D, SF1, DNAH1, PTPN23, TRAPPC10,
SUPT6H, TMEM127, PNPLA6, LEMD2, EFHD2, XAB2, DBNL, CLCN7, GMIP, SCAF1, WDTC1, SLC38A10, KDM6B, SH3GLB2, GRN, ZC3H7B, DGKZ, PBX2, BCL3, SDF4, FAM53B, TEPSIN, POLG, ARHGAP45, NLRC5,
TYMP, SRRM2, TNK2, SBF1, HDAC10, ABCD1, ZMIZ2, PLEKHM2, ZNF316, CCDC88B, PLXNB2, DPP7, SLC12A9, USF2, SH2B1, SPI1, CUL9, RHOT2, CICP14, ARHGAP30, ERF, FLII, ADCY7, GIGYF1, HLA-A,
KHNYN, MAP3K11, SEC16A, TYK2, MED25, OGFR, ANXA11, MLLT6, ACIN1, PKD1P1, BTBD2, ATG2A, APH1A, SIN3B, MYO9B, INTS1, CABIN1, PPP1R18, PARP10, RP11-1212A22.1, CYTH1, PITPNM1, LRCH4, ANO9, TAP2,
MGAT1, CSK, NUMA1, GRINA, ARHGAP27, CORO1B, NCOR2, MROH1, MYO15B, SMG5, TUBGCP6, ZSWIM8, AKT1, MXD4, SH3BP2, AP5B1, KDM5C, RNPEPL1, TGFB1, ZNF865, MICAL1, PRRC2A, PRKCD, GNB2, CHMP4B,
TMC6, NOP53, TCIRG1, GRK2, PGGHG, RUSF1, STK11, NUCB1, LASP1, CPSF1, TLN1, MOGS, KLF16, MAPKAPK2, SCRIB, AP1B1, UNC93B1, MYH9, GTPBP6, RPS6KA1, ABHD17A, EDC4, RABL6, MARK2, RNF31,
RARA, WAS, SBNO2, LRP10, ZNF646, SNRNP70, CSNK1D, MBD6, SH3BP5L, USP19, PGAP6, RAB5C, KCNAB2, ATXN7L3, HTT, U2AF2, ISY1-RAB43, SYMPK, STAT6, ATP2A3, PPARD, INF2, EHBP1L1, PRR12, TEP1,
EML3, TBC1D9B, DUS1L, PPP1R12C, AP5Z1, CAPN15, ABCA7, ARHGEF11, WDR1, HGS, DHX34, ZNF710, DGKQ, GNAI2, ARAP1, TNFRSF1B, SUN2, PPM1M, MED15, PPP1R9B, STK40, MINK1, SETD1B, RASAL3, ARHGEF2,
NFKB2, RNF166, EGLN2, ENGASE, TPCN1, PIEZO1, LENG8, FMNL1, IDUA, CYBA, NBEAL2, SIPA1, CLUH, CSNK1G2, ULK1, RPS6KA4, FAM193B, RAPGEF1, WDR81, ZZEF1, ARRB2, AKNA, INO80E, STXBP2, TLE5,
FASTK, PLCB2, RALGDS, GSDMD, SH3BP1, ZNF598, PPP6R2, WASH2P, TRAPPC14, FZR1, ATP13A1, RELB, ADAM8, FBXW5, GAA, RGL2, MAPK8IP3, TMEM259, TMC8, HLA-B, SEPTIN9, PPP6R1, TNRC18, TRABD, ARHGEF18,
ARFGAP1, PCNX3, AKAP17A, KLF13, GGA3, VASP, AKAP8L, PACS1, ZYX, INPPL1, ATXN2L, ARHGDIA, TAF1C, PFKL, RAB43, CYBC1, AXIN1, FBRS, RP11-958N24.1, ANAPC2, RAB35, TNIP1, MAN2C1, FURIN, TSC22D4,
HELZ2, MAP3K3, NADK, KDM2A, PTK2B, MYO1G, GRK6, DHX38, LMF2, CLASRP, REXO1, TRIM25, CIC, ARSA, DOT1L, TNFRSF14, ZNF276, PKN1, ARHGEF1, NELFB, TMEM63A, UPF1, MGAT4B, MAN2B1
